Organism: Xenopus laevis
Source: Gene Ontology annotations
Aspect: molecular function
Evidence codes: IEA electronic annotation; ISS sequence or structural similarity

Genes annotated directly (2):
- tsr3.L (TSR3, 20S rRNA accumulation, homolog (S. cerevisiae) L homeolog): enables, IEA
- tfb1m.L (transcription factor B1, mitochondrial L homeolog): enables, ISS; IEA

Genes annotated directly: enables, ISS (7):
kmt5b.L, kmt5b.S, kmt5c.L, prmt1.L, prmt1.S, samtor.S, zcchc4.S

Shown not to apply (1):
- mettl14.L (methyltransferase 14, N6-adenosine-methyltransferase non-catalytic subunit L homeolog): enables, ISS

GO term: S-adenosyl-L-methionine binding
Binding to S-adenosyl-L-methionine.
Identifier: GO:1904047
Parent terms: is a cation binding; is a sulfur compound binding
